# TRC complex

Organism: Drosophila melanogaster
Source: Gene Ontology annotations
Aspect: cellular component
Evidence codes: IBA biological aspect of ancestor

A protein complex found in yeast that contains GET4, MDY2 (GET5), SGT2, and at least two heat shock proteins, HSP104 and YBR137W. The TRC complex transfers tail-anchored (TA) proteins to GET3 for targeting to the endoplasmic reticulum membrane.

Genes annotated directly (1):
- Sgt (small glutamine-rich tetratricopeptide containing protein): part of, IBA

Identifier: GO:0072380
Synonyms: TMD recognition complex
Parent terms: is a ER membrane insertion complex
